# ABC-type transporter activity

Organism: Canis lupus familiaris
Source: Gene Ontology annotations
Aspect: molecular function
Evidence codes: IBA biological aspect of ancestor; IEA electronic annotation; ISS sequence or structural similarity

Primary active transporter characterized by two nucleotide-binding domains and two transmembrane domains. Uses the energy generated from ATP hydrolysis to drive the transport of a substance across a membrane.

Genes annotated directly (1):
- ABCC1 (ATP binding cassette subfamily C member 1): enables, IEA; ISS

Genes annotated directly: enables, IEA (40):
ABCD3, ABCA14, ABCC12, ABCA17, ABCG1, ABCB9, ABCA7, ABCA13, ABCB7, ABCA5, LOC119869278, ABCC10, ABCA6, ABCG8, ABCA16, ABCG5, ABCD4, ABCC2, ABCC4, ABCG4, ABCB6, ABCA9, ABCA15, ABCC13, ABCB10,
ABCB1, ABCB5, ABCG2, ABCB11, ABCA1, ABCA4, ABCB8, ABCD1, ABCC3, ABCD2, ABCA8, ABCA12, ABCA3, ABCB4, TAP2

Genes annotated directly: enables, IEA; IBA (6):
ABCC11, ABCC5, ABCC6, ABCC8, ABCC9, CFTR

Further genes annotated to more specific terms (2):
ATP13A3 RALBP1

Identifier: GO:0140359
Synonyms: ABC transporter; ABC-type efflux permease activity; ABC-type efflux porter activity; ABC-type transmembrane transporter activity; ABC-type uptake permease activity; ATP binding cassette transporter
Parent terms: is a ATPase-coupled transmembrane transporter activity
Child terms with annotated genes: ABC-type xenobiotic transporter activity (14); ABC-type polyamine transporter activity (1); ABC-type vitamin B12 transporter activity (1); ABC-type oligopeptide transporter activity (8); ABC-type glutathione S-conjugate transporter activity (8); ABC-type bile acid transporter activity (2); ABC-type heme transporter activity (1); ABC-type peptide transporter activity (2); ABC-type fatty-acyl-CoA transporter activity (1); ABC-type sterol transporter activity (2); ABC-type iron-sulfur cluster transporter activity (1)
